Set: DCB-SLE1
Species: Homo sapiens
Database: Harmonizome dataset CTD Gene-Chemical Interactions
Link: http://ctdbase.org/detail.go?type=chem&acc=C568335
Set type: chemical
Association: gene-chemical associations by manual literature curation
Measurement: association by literature curation

Genes (9):
CCL2, IFNG, IL10, IL12A, IL12B, IL18, IL6, RELA, TNF
